Organism: Rattus norvegicus
Source: Rat Genome Database Pathway Ontology annotations
Evidence codes: IEA electronic annotation; ISO sequence orthology

Genes annotated directly (1):
- Aldh6a1 (aldehyde dehydrogenase 6 family, member A1): ISO from SMPDB

Genes annotated directly: IEA from KEGG (17):
Gad2 Aldh7a1 Acadm Aldh3a1 Aldh1a7 Aldh1b1 Echs1 Aldh3b1 Hadha Aldh3a2 Aldh1a3 Srm Hibch Aldh1a1 Ehhadh Aldh9a1 Mlycd

Genes annotated directly: IEA from KEGG; ISO from SMPDB (8):
Abat, Aldh2, Aoc3, Cndp1, Dpyd, Dpys, Gad1, Upb1

Pathway: beta-alanine metabolic pathway
Those metabolic reactions involved in the synthesis, utilization and/or degradation of beta-alanine. Beta-alanine is an amino acid formed in vivo by the degradation of dihydrouracil and carnosine. Beta-alanine is not used in the synthesis of proteins but is a component of natural peptides, vitamins such as vitamin B5 and of coenzyme A. A rare genetic disorder, hyper-beta-alaninemia, has been reported.
Identifier: PW:0000077
Parent terms: is a metabolic pathway of other amino acids
